hereditary ataxia
Rattus norvegicus, Alliance of Genome Resources disease annotations

A neurodegenerative disease that is characterized by slowly progressive incoordination of gait and often associated with poor coordination of hands, speech, and eye movements.

Identifier: DOID:0050951
Synonyms: hereditary ataxias
Parent terms: is a neurodegenerative disease; is a Ataxia
Child terms with annotated genes: cerebellar ataxia (182); spastic ataxia (13); X-linked hereditary ataxia (2); autosomal dominant sensory ataxia 1 (1); episodic ataxia (17)
Evidence codes: IEA electronic annotation

Associated genes (7):
- Atg5 (autophagy related 5): implicated via orthology, IEA based on ATG5 (Hsa), Atg5 (Dme)
- Cacna1a (calcium voltage-gated channel subunit alpha1 A): implicated via orthology, IEA based on cac (Dme)
- Cacna1b (calcium voltage-gated channel subunit alpha1 B): implicated via orthology, IEA based on cac (Dme)
- Cacna1e (calcium voltage-gated channel subunit alpha1 E): implicated via orthology, IEA based on cac (Dme)
- Pitrm1 (pitrilysin metallopeptidase 1): implicated via orthology, IEA based on CYM1 (Sce)
- Rnf170 (ring finger protein 170): implicated via orthology, IEA based on Rnf170 (Mmu)
- Scyl1 (SCY1 like pseudokinase 1): implicated via orthology, IEA based on Scyl1 (Mmu)

Further genes annotated to more specific terms (197):
Aars1, Aars2, Afg3l1, Afg3l2, Agtr1a, Agtr1b, Ankfy1, Ano10, Aptx, Atcay, Atg7, Atm, Atn1, Atp2b3, Atp8a2, Atr, Atxn1, Atxn10, Atxn1l, Atxn2, Atxn2l, Atxn3, Atxn7, Atxn7l1, Atxn7l2,
Bak1, Bax, Bax-ps2, Bean1, Becn1, Bik, Brf1, Ca8, Cacna1g, Cacnb4, Camta1, Caprin1, Ccdc88c, Chp1, Chp1l1, Coa7, Coq4, Coq8a, Coq8b, Cwf19l1, Dab1, Dnajc19, Dnmt1, Eef2, Elovl4,
Elovl5, Fat2, Fgf14, Fmr1, Frmd4a, Fxn, Gdap2, Gfpt1, Gfpt2, Grid2, Grm1, Hdac4, Hsc70-ps1, Hspa1a, Hspa1b, Hspa1l, Hspa2, Hspa8, Hspa8-ps23, Ifng, Ift140, Il2, Il6, Itm2b, Itpr1,
Itpr2, Itpr3, Kars1, Kcna1, Kcna10, Kcna2, Kcna3, Kcna4, Kcna5, Kcna6, Kcna7, Kcnc3, Kcnd3, Kif1c, L2hgdh, LOC120102456, Mars2, Mme, Mre11, Msto1, mt-Atp6, mt-Nd1, Mtpap, Nkx6-2, Nop56,
Nptx1, Pcna, Pdyn, Pik3r5, Pld3, Pmpca, Pnkp, Pnpla6, Pnpla7, Pnpt1, Polg, Polr3b, Ppp2r2a, Ppp2r2b, Ppp2r2c, Ppp2r2d, Prdx3, Prkcg, Pum1, Rab3a, Rere, Rfc1, Rnf216, Rnu12, Rpgrip1l,
Rubcn, S100b, Sacs, Samd9l, Samd9l2, Scn2a, Setx, Sil1, Skor2, Slc18a2, Slc1a1, Slc1a3, Slc1a4, Slc1a5, Slc1a6, Slc1a7, Slc9a1, Snx13, Snx14, Snx25, Sptb, Sptbn1, Sptbn2, Sptbn4, Stub1,
Syne1, Syt14, Tardbp, Tbp, Tbpl1, Tbpl2, Tdp1, Tdp2, Tgm6, Th, Thap11, Thg1l, Tmem240, Top1mt, Tp53, Tp63, Tp73, Tpp1, Trpc3, Ttbk2, Ttpa, Tuba4a, Tubb1, Tubb2a, Tubb2b,
Tubb3, Tubb4a, Tubb4b, Tubb5, Tubb6, Twnk, Uba5, Ufm1, Vamp1, Vldlr, Vps11, Vps13a, Vps13c, Vps13d, Vps41, Vwa3b, Wdr81, Wwox, Xrcc1, Zfhx2, Zfhx3, Zfhx4
